# TONAPOFYLLINE

Organism: Homo sapiens
Source: Probes & Drugs

Targets (4):
- ADORA2A (adenosine A2a receptor): inhibitor, antagonist; biochemical pActivity 5.19
- ADORA2B (adenosine A2b receptor): inhibitor, antagonist; biochemical pActivity 7.05
- ADORA1 (adenosine A1 receptor): inhibitor, antagonist; biochemical pActivity 8.13; drug target
- ADORA3 (adenosine A3 receptor): inhibitor, antagonist; biochemical pActivity 5.0
